Organism: Homo sapiens
Source: miEAA, miRBase Seed family mature

microRNAs (1):
hsa-miR-329-5p

microRNA set: AGGUUUU
